positive regulation of cAMP/PKA signal transduction
Gallus gallus, Gene Ontology annotations

Any process that activates or increases the frequency, rate or extent of cAMP/PKA signal transduction.

Identifier: GO:0141163
Synonyms: positive regulation of cAMP/PKA signaling
Parent terms: is a regulation of cAMP/PKA signal transduction; is a positive regulation of intracellular signal transduction
Regulates: positively regulates cAMP/PKA signal transduction
Aspect: biological process
Evidence codes: IBA biological aspect of ancestor; IEA electronic annotation

Genes annotated directly (3):
- ADCYAP1 (adenylate cyclase activating polypeptide 1): involved in, IBA
- MC1R (melanocortin 1 receptor): involved in, IBA; IEA
- VIP (vasoactive intestinal peptide): involved in, IBA

Genes annotated directly: involved in, IEA (7):
A0A8V0ZUU8, ADIPOQ, CALCR, MIF, MYOM1, NPS, RAMP3
